# HOXD11 (homeobox D11)

Organism: Homo sapiens
Source: ChEA3 tissue library, ovary
Content: genes co-expressed with the factor in samples of this tissue

Co-expressed genes (300):
GRK1 PCDH8 AC005336.5 TMEM132E FOXD4 ALX4 ARX MAG PPY2P AP000344.4 CCDC78 LRRC4B OR7E31P NRXN2 FOXP4 FOXD4L1 AC009336.19 VASN MAFIP RP11-335E8.1 SLC18A3 SLIT1 RHBDL1 IGLL1 AL034550.1
MXRA5Y FOXG1 RP13-395E19.2 YAP1P2 ROR2 C1QL4 ZNF786 RP1-137F1.3 CTBP2P8 PFN3 KCNC1 HOXD9 RP11-49P4.7 OCSTAMP RP11-66N11.6 GPRC5B CMTM5 ONECUT2 CTNNA2 FLRT1 GPR45 ST8SIA2 PYY PAX2 CHRNA1
SLC29A4P2 ADRA1D ATP5MC1P1 GDF5 RP11-613H2.1 RP11-215D10.1 SSPOP RP11-424E7.3 PDK2 ZDHHC20P3 AC092162.2 ARMC5 TMEM121B RTN4R ZNF282 SEMA3G LRRTM1 ZNF703 SLC60A1 TPBGL GOLGA2P8 VN1R25P CD248 KCP KRABD3
CASKIN1 TRIL VWFP1 PRRT4 DNAAF5 AC009517.2 PCDHA1 KCNG3 SPSB3 KCNH2 ZNF205 ZNF425 RP11-85L21.5 DIO3 DPYSL4 SOX21 ZNF648 NR5A1 NTN3 SCARF2 PCDHB18P AC012358.4 RAX2 GFRA3 ALK
PCDHA2 TSC2 HOXD10 USH1G TNRC18 H3C6 CENPVL1 RP11-141O19.1 CHTF18 BCAN HS6ST1P1 CENPVL3 GLIS2 FAM181A NOTCH3 INTS1 DTX1 CTB-14A14.1 PDZD4 CYP26B1 OAF MAPK8IP3 GPR148 SEPHS1P4 RBMXL3
GARS1P1 SLC7A8 NALF2 DNASE1L2 FGFR1 RP11-697E2.12 RHOXF1P3 DVL3 GS1-111G14.1 WBP1LP4 DUSP9 FAM171A2 TTYH3 C1QTNF4 RP11-736N17.11 E4F1 KCND3 CICP7 ZBTB12 ZNF598 GPR20 RP11-291O7.1 DACT2 LRIG1 TEDC2
EBLN1 SNHG33 TCF7L1 RP11-496I2.7 KIRREL3 PCDHB12 AP000343.1 KRT18P20 RPL5P7 ZNF212 TELO2 VAX2 CTD-2302A16.2 RP11-343C2.9 RP11-239C9.1 GPSM1 NMRK2 ARHGEF17 RTL8C RP4-539M6.18 DUX4L33 FGF17 PRKAR1B TMEM132A PDIA4
RP11-795J1.2 MAMLD1 MLST8 TMEM108 LHX1 NAA60 CPXM1 CTD-2033D24.2 PTRH1 NELL1 PTPRS RP11-293B20.2 OR2W2P WDR6 MRPS21P7 GPR162 HNRNPA3P9 ZIC4 AC079112.1 MEX3A TCEA2 FOXO3B SV2B CLCN7 ESPNL
RP4-800G7.2 CDKL2 RNF157 RP11-20I23.3 UNKL RASL10B RP11-572H4.1 ADGRB2 MAGEL2 RP4-612B18.3 ENHO PHC1P1 STIM2 LDB1 FXNP1 TMEM270 GRM4 BTBD17 WDR86 B4GALNT4 C10orf105 MPPE1P1 FOXO1B CCDC71 RCOR2
PTCHD3P2 ZNF467 TBL3 H2AB2 HNRNPA1P25 LRRC3C SV2C POLR2A PCDHA9 TBKBP1 PKDCC LAMA1 PCDHB6 OOEP TNRC18P2 CHRNG H3C13 RP11-69A21.2 GUSBP10 OR2B7P CYCSP45 PTPN23 EPHB3 WDR24 PCDHA7
NTHL1 SEPTIN5 METTL24 RAB11B CRHR2 ARHGEF40 CCNF KLF14 RP11-882I15.1 IRF2BPL LA16C-306E5.2 RP11-341A11.3 PRL TRAPPC5 ISYNA1 RNF26 XAB2 LRPAP1 RP13-13A3.1 SCN5A CACNA1G CSPG4P13 KBTBD6 LLGL1 SPATA25
PKD1P1 BCRP3 RP1-161N10.1 ZNF358 BRAT1 FGD1 ADAMTS10 PLXNA2 PTCH1 PRRX2 NCR2 NRGN CLIP3 CDKN1C MCM2 NELFB NT5DC2 FABP7P2 DCHS1 NCAM1 CSPG4P10 TGFB3 HOXD13 DLX4 DOC2B
